# RAB22A

Organism: Homo sapiens
Source: miEAA, miRTarBase mature

microRNAs (58):
hsa-miR-106a-5p, hsa-miR-106b-5p, hsa-miR-1249-3p, hsa-miR-128-3p, hsa-miR-1292-3p, hsa-miR-1303, hsa-miR-143-3p, hsa-miR-17-5p, hsa-miR-181c-3p, hsa-miR-203a-3p, hsa-miR-204-5p, hsa-miR-20a-5p, hsa-miR-20b-5p, hsa-miR-21-5p, hsa-miR-211-5p, hsa-miR-27b-5p, hsa-miR-302a-3p, hsa-miR-302b-3p, hsa-miR-302c-3p, hsa-miR-302d-3p, hsa-miR-302e, hsa-miR-30b-5p, hsa-miR-372-3p, hsa-miR-373-3p, hsa-miR-4328,
hsa-miR-4497, hsa-miR-4537, hsa-miR-455-3p, hsa-miR-4684-5p, hsa-miR-4712-3p, hsa-miR-4756-3p, hsa-miR-4770, hsa-miR-508-5p, hsa-miR-519d-3p, hsa-miR-520a-3p, hsa-miR-520b-3p, hsa-miR-520c-3p, hsa-miR-520d-3p, hsa-miR-520e-3p, hsa-miR-520f-3p, hsa-miR-526b-3p, hsa-miR-548az-5p, hsa-miR-548t-5p, hsa-miR-590-5p, hsa-miR-6088, hsa-miR-624-3p, hsa-miR-6499-3p, hsa-miR-6512-3p, hsa-miR-6516-5p, hsa-miR-661,
hsa-miR-6720-5p, hsa-miR-6849-3p, hsa-miR-6884-3p, hsa-miR-7112-5p, hsa-miR-766-3p, hsa-miR-93-5p, hsa-miR-938, hsa-miR-942-5p
